Organism: Homo sapiens
Source: miEAA, GO Annotations indirect mature

microRNAs (44):
hsa-miR-6514-5p hsa-miR-5693 hsa-miR-4745-5p hsa-miR-1238-5p hsa-miR-4309 hsa-miR-143-5p hsa-miR-122-5p hsa-miR-6839-5p hsa-miR-8082 hsa-miR-3157-3p hsa-miR-3652 hsa-miR-5580-3p hsa-miR-504-3p hsa-miR-6499-3p hsa-miR-3922-5p hsa-miR-4695-3p hsa-miR-223-5p hsa-miR-18b-3p hsa-miR-6812-3p hsa-miR-6790-5p hsa-miR-1245b-5p hsa-miR-4481 hsa-miR-3198 hsa-miR-335-5p hsa-miR-874-3p
hsa-miR-4294 hsa-miR-6867-5p hsa-miR-4534 hsa-miR-215-5p hsa-miR-511-3p hsa-miR-93-5p hsa-miR-4758-5p hsa-miR-1289 hsa-miR-378j hsa-miR-454-5p hsa-miR-4658 hsa-miR-3135b hsa-miR-5698 hsa-miR-3142 hsa-miR-574-5p hsa-miR-409-3p hsa-miR-192-5p hsa-miR-4430 hsa-miR-3927-5p

microRNA set: activation of phospholipase A2 activity (GO:0032431)
